GO term: postsynaptic endocytic zone
Species: Gallus gallus
Database: Gene Ontology annotations
Description: A stably positioned site of clathrin adjacent and physically attached to the postsynaptic specialization, which is the site of endocytosis of post-synaptic proteins.
Identifier: GO:0098843
Parent terms: is a cellular anatomical structure; part of postsynapse
Aspect: cellular component
Evidence codes: IEA electronic annotation

Genes annotated directly (1):
- CLTC (clathrin heavy chain): is active in, IEA
